Organism: Saccharomyces cerevisiae S288C
Source: Alliance of Genome Resources disease annotations
Evidence codes: IEA electronic annotation

Associated genes (1):
- NAB3 (Nab3p): implicated via orthology, IEA based on HNRNPC (Hsa)

Disease: autosomal dominant intellectual developmental disorder 74
An autosomal dominant intellectual developmental disorder characterized by global developmental delay, including delay of gross and fine motor skills and speech delay, and variable subtle dysmorphic facial features that has material basis in heterozygous mutation in the HNRNPC gene on chromosome 14q11.
Identifier: DOID:0061047
Synonyms: MRD74
Parent terms: is a autosomal dominant intellectual developmental disorder
